# met-2 (Histone-lysine N-methyltransferase met-2)

Organism: Caenorhabditis elegans
Source: ChIP-Atlas target genes
Method: ChIP-seq peaks within 1 kb of the transcription start site, averaged over public experiments; at most 1,000 genes are listed

Genes ranked by mean peak score (1000):
gstk-1, ZK1307.1, Y105C5B.19, T22H2.4, C06H5.14, srv-3, gsox-1, Y116F11B.8, srh-128, hsp-3, C15H9.5, kcnl-1, lin-36, unc-82, T08G5.3, dnj-13, F54D5.9, lin-17, sre-21, prx-1, mgrn-1, ins-39, F56F11.1, nhr-163, Y54F10BM.9,
C18G1.8, test-1, nlp-4, F59C6.18, crt-1, xbx-4, C23H5.8, elks-1, ZC262.7, irld-50, irld-49, skpt-1, F48E8.8, fbxa-79, Y59A8A.8, spex-2, F36D1.12, fbxa-215, cnc-7, oac-52, W03B1.5, fbxa-83, ZK1248.17, H41C03.3, ubql-1,
pdi-3, gtnt-33, vab-10, mboa-6, vamp-8, clec-169, Y53F4B.26, lep-2, egrh-2, W01A11.1, cdh-1, F44E5.4, syp-4, H27M09.5, unc-23, nhr-87, nhr-146, sma-4, R12B2.7, srz-97, clec-57, F54D12.10, R148.5, hxk-3, sti-1,
hsp-16.21, hsp-16.20, tim-1, Y75B8A.23, Y47H10A.4, K12H6.12, R05D7.3, lin-9, idpc-1, best-8, egg-4, T21E3.2, T20F5.7, eif-2Bgamma, snt-5, T25D1.3, nep-11, Y43F8B.1, cgh-1, C07H6.9, sap-140, F01D5.6, Y57G11C.5, irld-66, tbb-1,
rib-2, nhr-277, ins-37, ser-4, B0454.5, B0454.26, Y43F8C.11, W04G5.8, W04G5.16, F54D12.9, cyb-2.2, Y119C1B.10, D1007.15, dmd-3, Y55F3BL.6, col-63, Y56A3A.33, clec-150, R148.7, fbxb-58, C08E8.10, F54F11.1, ZK1240.8, ZK1240.1, Y53F4B.9,
Y53F4B.11, F28H1.5, rmd-1, oef-1, cdd-2, zen-4, Y45F10C.1, F08G2.8, hcp-1, usp-4, F40G12.4, fdgt-1, hmg-20, Y53G8B.1, pgap-1, ima-1, dvc-1, C53C11.4, polk-1, gpr-1, pes-4, Y73F8A.15, Y73F8A.14, Y53G8AL.1, Y51B9A.5,
nasp-2, C50B6.3, syf-2, K04G7.1, ostb-1, ZC262.4, Y116F11A.3, pin-2, C44B12.3, T04B8.1, Y80D4G.2, AH10.2, mtx-1, dnj-12, F54F12.2, Y54B9A.1, ugt-12, T19H12.2, kin-35, ndk-1, cert-1, maph-1.2, Y55F3AM.11, hmg-6, ZK1053.2,
fbxo-11.2, spp-29, Y26G10.1, M70.1, F56F11.2, K09B11.4, col-52, rga-3, K09H11.9, gpa-1, rab-5, nmat-2, lin-15B, uda-1, tir-1, mog-4, M01G12.2, sre-40, Y39A1A.16, sup-9, nspf-1, mcm-2, nep-18, irld-48, jip-1,
Y53F4B.7, josd-1, irld-67, best-11, ZK228.3, Y73B3A.8, Y53F4A.2, F37B4.15, aldo-2, uaf-1, tasp-1, rnf-113, K01G5.10, nop-1, nono-1, cct-5, atf-7, F25F2.1, hcp-3, ugt-40, set-13, best-10, dnj-15, cls-2, R107.5,
irld-65, F02E11.7, par-4, maph-1.3, C36A4.4, ptr-22, nhr-193, H10E21.4, par-6, K09H9.7, K09H9.1, F54A3.5, ddx-46, Y54E5A.2, duo-1, F13D12.8, nep-17, klp-7, sec-31, egg-5, cbd-1, Y54F10BM.3, C55C3.8, sri-16, ZK228.10,
nhr-80, H10E21.1, F16G10.9, Y62E10A.3, E02C12.12, ubr-5, F29D10.1, T08D2.6, cmtr-1, gln-6, ubc-9, F29B9.7, F29B9.5, cpg-2, W06D4.3, Y116A8C.25, rpn-2, gpd-1, C23G10.7, sgo-1, pcyt-2.1, pck-2, T27A8.7, F43G6.16, wago-4,
clec-126, F58G1.2, Y77E11A.12, pigw-1, Y105C5A.15, C14A4.6, hsp-90, C47E8.4, C47E8.11, sms-3, prmt-9, mig-5, cct-1, lgc-46, nssp-28, hsp-60, Y22D7AL.10, snr-4, C08E8.6, sra-30, smn-1, klp-16, Y41E3.13, fil-1, T01C3.3,
hsp-1, clec-196, Y43F8B.19, sri-60, mec-6, F33H12.1, rgr-1, gpr-2, Y45F10B.59, F21A3.2, F21A3.11, C26H9A.3, pdi-6, ketn-1, fipr-29, C01G8.1, hsp-12.3, F38E11.9, rec-8, mex-5, str-93, trpl-2, F56H6.2, cyb-3, T06E6.1,
rpn-3, hsp-110, his-66, his-65, his-58, his-57, his-47, cyp-31A2, R05H5.3, ego-2, Y53H1C.3, pas-5, djr-1.1, lelo-2, Y48G1C.8, Y53G8AM.4, isw-1, Y55B1BR.8, Y62H9A.7, glb-31, sec-61.G, F32D8.7, F32D8.13, fipp-1, R10F2.6,
gmpr-1, cisd-3.2, F43C11.6, F28H6.4, scc-2, him-5, cki-2, msp-57, sri-17, Y53G8AL.3, mrpl-37, lin-38, K07C5.3, K07C5.13, prde-1, tsp-13, hrde-1, C16C10.13, frm-5.2, his-64, his-63, glh-2, C55B7.11, Y39G8B.5, cpz-1,
plk-1, set-9, Y51A2B.8, str-89, rod-1, parn-2, pycr-4, T04D3.8, K03B8.14, K03B8.11, csr-1, F47G4.4, Y55F3AM.5, spig-18, clec-9, tent-5, klp-15, pdi-2, wrt-5, pcn-1, ncs-6, Y73B6BL.29, ins-13, abcf-2, T27E9.2,
CD4.8, npp-20, msp-65, imb-3, pgk-1, hcp-4, mbf-1, nse-4, ufbp-1, czw-1, F20D12.12, ttm-5, smrn-1, M01D7.9, cdh-12, rsa-1, clec-87, nstp-10, his-35, ehbp-1, algn-7, glb-33, famp-1, Y49F6B.19, ZK355.3,
nhr-141, twk-45, Y39B6A.41, rpa-2, lig-1, C29A12.1, klp-18, cogc-2, unc-85, F33H2.8, F33H2.3, K08F11.1, imp-2, enpl-1, msp-58, ZK354.9, ZK354.3, ima-2, K12C11.3, tag-342, Y69H2.7, F37F2.2, usp-39, ceh-39, T26C11.9,
hot-2, cest-27, rab-7, mex-1, W03C9.5, dyf-13, srz-5, top-2, npp-3, Y51A2B.16, nhr-241, his-42, F08G2.4, cct-8, Y55F3AR.2, F42C5.9, sre-44, K08D8.6, K08D8.1, Y97E10AR.6, tmem-120, gba-2, C33A12.4, C33A12.3, mel-32,
W03F9.1, thoc-3, spd-5, spd-2, pkd-2, npp-6, F32H2.10, mcm-3, nssp-71, unc-31, gvd-1, acs-13, Y65B4BL.6, ari-1.4, jun-1, R11A5.6, snf-6, mtg-1, ahsa-1, C01G10.7, ndx-4, nssp-50, gly-4, fars-2, gcy-35,
R10F2.5, R10F2.4, wee-1.3, Y53C12A.6, Y53C12A.11, ufd-3, C05C10.7, C05C10.5, B0511.11, Y51H4A.23, Y48G9A.9, nhr-276, set-16, nhr-247, drr-2, smc-6, pcs-1, F36D1.9, fbxa-77, fbxa-76, E02H9.3, sna-2, ZK355.8, ZK355.2, T13F2.6,
smi-1, Y71H2AM.29, immp-2, hsp-16.11, epg-9, snpc-3.4, skih-2, F01G4.4, hsp-16.41, hsp-16.2, T01A4.9, ivph-3, trf-2, T25B9.9, T25B9.8, par-5, M117.3, F19B2.5, Y22D7AL.4, gln-5, mans-1, nstp-6, cpg-1, cnk-1, Y59C2A.3,
Y71G12B.33, ubc-6, dhc-1, aka-1, nth-1, ndx-8, mcm-5, eak-3, Y64G10A.10, ran-1, mpst-6, mpst-5, dkc-1, H06I04.6, prcc-1, hsp-16.1, C39E9.12, mob-2, Y55D5A.4, W03D8.3, W07G1.7, wip-1, larp-1, wht-7, rotr-1,
Y116A8C.44, hrg-10, syp-3, F39H2.3, rme-2, Y39A3CL.4, F17A2.16, par-3, C09E7.7, mdt-8, Y62F5A.12, his-56, his-55, his-46, his-45, cbs-2, B0035.21, ints-8, rpl-35, Y51H4A.13, ttr-47, simr-1, Y55H10A.2, rif-1.1, F11E6.10,
C06A5.3, Y37D8A.4, cdh-10, pqn-82, egas-1, ZK228.4, fbxc-23, csc-1, unc-103, Y41E3.8, K08C9.1, F28B1.2, hsp-16.49, pygl-1, atg-3, Y55F3AM.9, Y43F8B.20, ipla-1, wht-2, C10C6.13, lgc-9, C50E10.1, tdpo-1, T27E4.1, his-60,
his-59, T24D8.6, Y116A8C.9, gfrl-1, Y32B12B.2, Y32B12B.1, tbc-14, his-48, sucl-2, smr-1, F46H5.2, C09E9.1, mcm-4, Y39G10AR.32, Y43F8C.6, nol-10, cec-5, pde-2, Y4C6A.3, sgt-1, btbd-10, tsen-34, Y38F2AR.3, pcbd-1, math-31,
hrde-4, C46F11.4, rnp-2, K08D10.13, T22A3.12, uba-1, Y60A3A.19, Y57G11C.8, Y57G11C.1130, coh-3, bmk-1, Y73F8A.1159, ech-4, R06F6.8, ddx-35, lin-23, nduf-2.2, dlc-1, pole-3, F55G7.1, pik-1, aptf-2, fbxa-111, acsd-1, egg-1,
tcc-1, fkb-6, F31D4.2, srw-10, his-54, his-53, his-52, his-51, his-22, his-21, his-20, his-19, bub-3, Y54G9A.7, Y71G12B.32, Y71G12B.2, jmjd-2, vps-39, Y39B6A.42, vha-19, tmem-258, pars-2, skpo-1, gst-7, F14E5.2,
catp-7, F59A1.15, F58G11.4, mip-2, set-21, rpl-7A, his-62, his-61, hil-4, mex-6, Y82E9BR.19, AH6.17, Y62F5A.9, fbxa-90, efl-1, cdc-48.1, spn-4, spe-39, Y54G2A.50, Y38E10A.24, Y38E10A.22, prp-19, emb-1, K10D2.5, syp-6,
mei-2, vha-4, perm-1, nhr-47, dnj-19, T01H3.5, F54E12.2, ehs-1, ZK1248.4, B0524.5, B0524.2, ZK1320.9, znf-598, sup-35, T21B10.3, thoc-7, gln-3, zhp-2, Y24D9B.1, lotr-1, D1081.6, M02B1.3, lmtr-5, ttr-25, ttr-24,
clec-125, Y49F6B.14, rpa-1, F18A1.7, drd-50, cct-7, T10B5.4, ltd-1, rft-2, Y69A2AR.16, vha-3, vha-11, Y38F2AL.12, kin-19, Y67D2.5, Y67D2.2, R05D7.1, B0205.9, srx-93, ric-4, R148.4, DY3.8, C36B1.11, slr-2, C39B5.6,
puf-5, icd-2, urm-1, taf-11.3, sly-1, sip-1, herd-1, Y111B2A.2, Y111B2A.1, mdt-26, ift-43, fut-3, R03D7.15, lin-5, lin-42, C15C6.3, R08E5.4, mex-3, stn-1, F30A10.3, grsp-1, mus-101, W05F2.6, W05F2.3, F37D6.3,
nlp-25, rpc-11, spp-31, idh-1, fbxa-75, srh-283, lin-46, R186.8, R186.3, T04D3.5, toc-1, daf-41, mcm-6, R10E11.9, F46F11.7, xpo-1, uvs-1, ptc-3, nssp-73, C23H5.11, xpd-1, F58B6.1, cyb-2.1, C09E7.4, dut-1,
K07A1.13, ZK792.1, Y61B8B.3, Y59C2A.1, B0284.3, hpo-32, Y48B6A.13, spp-17, prdx-2, his-68, his-67, bre-4, alg-5, Y73E7A.1, Y22D7AL.6, ptpn-22, saps-1, rbm-3.2, rbm-3.1, raga-1, lin-8, lido-13, exo-3, rpb-4, lec-12,
rrf-2, sdc-2, nasp-1, Y48E1C.1, Y48C3A.18, Y47H9C.12, srh-246, lsm-6, Y52B11A.19, eif-2A, Y8A9A.2, taf-10, K03B4.2, vps-51, lin-35, xrep-4, cey-2, rpb-6, dohh-1, ttr-26, toe-2, ins-33, clec-100, spt-4, lin-13,
unc-75, C23G10.1, Y54G11A.2, T02H6.1, srx-12, taf-6.1, eri-3, oma-1, C09G9.5, sft-1, bca-2, clp-6, F18A11.5, catp-8, imp-1, gskl-2, enri-1, smc-5, pid-5, coh-4, swsn-4, spo-11, npp-8, gln-1, rpn-6.1,
ifas-3, F57B9.1, vdac-1, znf-782, R05G6.5, nrde-2, atad-3, ccct-1, tsr-1, sri-40, mtq-2, gcy-11, C30G4.4, Y37E11AL.1, cyn-7, bath-36, Y75B12B.3, Y60A9.3, F53H4.6, lin-7, Y54G11A.9, Y54G11A.17, elof-1, F14H8.8, snx-13,
W02D3.4, W02D3.13, kin-29, rep-1, ubq-1, hsp-70, Y116A8C.30, F44E7.4, T08D2.8, zip-12, Y75B8A.63, npp-9, golg-4, aakg-1, F59A2.5, aat-9, mac-1, Y56A3A.31, lpd-5, afmd-2, aprt-1, ZC204.13, Y32B12B.4, C35B1.2, bath-35,
bath-34, B0019.2, gex-3, Y18D10A.23, prom-1, cct-3, F54A3.6, pqn-51, K11D12.14, T22D1.3, H05C05.2, jtr-1, Y77E11A.7, fre-1, dcs-1, elt-6, F39E9.14, Y110A7A.15, M01G5.1, mesp-1, acdh-13, F31B9.3, C06B8.7, Y32G9B.1, chat-1,
dct-16, Y51A2D.8, icp-1, Y39G10AR.9, F42H10.6, F42H10.3, gbas-1, Y61A9LA.3, ech-7, M199.136, C16D2.1, tba-1, cox-5B, daf-14, dbd-9, hat-1, M03C11.3, sfxn-1.4, acr-18, eel-1, F35C5.1, K09F6.3, tmed-10, let-99, hsb-1
